Organism: Homo sapiens
Source: Harmonizome dataset DisGeNET Gene-Disease Associations
Set type: disease
Association: gene-disease associations curated from genetic association studies
Measurement: genetic association by data aggregation from genome-wide association and other genetic association studies

Genes (35):
- ABCB1 (ATP binding cassette subfamily B member 1)
- ALB (albumin)
- BACH1 (BTB domain and CNC homolog 1)
- BRIP1 (BRCA1 interacting DNA helicase 1)
- CCL5 (C-C motif chemokine ligand 5)
- CD69 (CD69 molecule)
- CHAT (choline O-acetyltransferase)
- CNR2 (cannabinoid receptor 2)
- CRP (C-reactive protein)
- CXCL10 (C-X-C motif chemokine ligand 10)
- FABP1 (fatty acid binding protein 1)
- FABP2 (fatty acid binding protein 2)
- FBL (fibrillarin rRNA 2'-O-methyltransferase)
- FOXP3 (forkhead box P3)
- GPT (glutamic--pyruvic transaminase)
- HMOX1 (heme oxygenase 1)
- IFNA1 (interferon alpha 1)
- IFNA13 (interferon alpha 13)
- IFNL3 (interferon lambda 3)
- IL15 (interleukin 15)
- IL17A (interleukin 17A)
- IL18 (interleukin 18)
- IL2 (interleukin 2)
- IL21 (interleukin 21)
- IL22 (interleukin 22)
- IL2RA (interleukin 2 receptor subunit alpha)
- IL6 (interleukin 6)
- ISG20 (interferon stimulated exonuclease gene 20)
- LBP (lipopolysaccharide binding protein)
- MASP2 (MBL associated serine protease 2)
- MBL2 (mannose binding lectin 2)
- SLC17A5 (solute carrier family 17 member 5)
- STAT1 (signal transducer and activator of transcription 1)
- TLR7 (toll like receptor 7)
- TM6SF2 (transmembrane 6 superfamily member 2)

Set: Hcv Coinfection
Link: https://www.disgenet.org/browser/0/1/0/C1698259
